# hsa-miR-890

Organism: Homo sapiens
Source: Harmonizome dataset TargetScan Predicted Conserved microRNA Targets
Set type: microRNA
Association: target gene-microRNA associations predicted using conserved miRNA seed sequences
Measurement: association by computational motif search

microRNA 890. microRNAs (miRNAs) are short (20-24 nt) non-coding RNAs that are involved in post-transcriptional regulation of gene expression in multicellular organisms by affecting both the stability and translation of mRNAs. miRNAs are transcribed by RNA polymerase II as part of capped and polyadenylated primary transcripts (pri-miRNAs) that can be either protein-coding or non-coding. The primary transcript is cleaved by the Drosha ribonuclease III enzyme to produce an approximately 70-nt stem-loop precursor miRNA (pre-miRNA), which is further cleaved by the cytoplasmic Dicer ribonuclease to generate the mature miRNA and antisense miRNA star (miRNA*) products. The mature miRNA is incorporated into a RNA-induced silencing complex (RISC), which recognizes target mRNAs through imperfect base pairing with the miRNA and most commonly results in translational inhibition or destabilization of the target mRNA. The RefSeq represents the predicted microRNA stem-loop. [provided by RefSeq, Sep 2009] (NCBI Entrez Gene Database, 100126303)

Genes (217):
ZNF395, CCDC85C, RIMOC1, CHIC2, AKIP1, USP33, RGL1, SMIM5, SESTD1, IFRD1, STK17A, CPOX, SRSF1, ARGFX, CDH6, CAMK2D, HCAR1, ARHGAP36, BTG1, HACD3, ZNF207, MARCKSL1, ZNF862, HOXC8, CWF19L1,
MN1, CAPN6, CRTC3, GK, SNF8, NFAT5, LHX2, MOSPD3, KMT2D, ASXL2, TNIP1, EML4, SUPT7L, MMACHC, CPEB2, UBE2B, UBE2W, CHD3, PURG, TTC9, STUM, SERP1, CALM2, FOXJ3, HACD1,
PAX6, PDCD4, NCOA1, POU2F1, ABCE1, AP3M1, RNF150, CTSV, WASF2, MAP3K20, DNAJB12, ZMYND11, YY1, TIAL1, RANBP10, MTMR12, H3-3B, FKBP7, PITPNA, SASH1, C15orf32, TMED10, KLHL28, RAB32, SNAI2,
SP8, SPTBN1, SAMD12, PCGF5, LETMD1, ZDHHC17, TBX15, ADRB1, CDKN1B, NSD2, VANGL2, JADE1, PLPP7, KRT32, TGIF2, SHISA9, PITPNC1, FGF18, ASB7, MAD2L2, APC, TBC1D15, LINC02915, NRGN, PHACTR2,
KDM6A, FAM107B, PAPLN, LYPD6, CSF3, CNGA2, CHP1, GAP43, B4GALNT1, SPCS2, IL33, GPR3, RNF44, JMY, GSPT1, OSBP2, BAG4, NRXN3, TRAF3, TLCD4, FOXM1, TIMP3, CCDC68, TEX261, MYH10,
PDE1B, SHISA6, TENT5C, CALM1, JPH3, INSR, ERP27, ELMO1, KIAA1549, SCAI, TMEM132A, THAP6, ST8SIA1, WTAP, INPP5A, HCN3, ANK1, ALKBH5, CNGB3, MYO6, EHD3, TSHZ2, AAK1, ZMIZ2, DMWD,
STK38, MRTFB, HAPLN1, TMEM245, RRAGD, THAP2, HIPK2, FAM171A1, IQSEC1, ZIC4, MEF2D, UBE2QL1, PTPRB, ZNF704, CREBZF, NUB1, FBRS, TRPS1, SLC4A8, BRWD3, GRM5, ENAH, GPR173, AXIN2, ACTR2,
ELK4, INHBB, CBX6, MBNL1, PPP3CA, NOTCH3, RBM14, EML1, RAB3GAP2, RALGPS1, L1CAM, RFWD3, NFIA, PAPOLG, ZNF24, CCDC71L, MLEC, KPNA4, SETBP1, ATG2B, PSD3, HDAC9, SCN4B, ONECUT2, CAMTA1,
GTPBP1, RIMKLA, GATAD2B, ZCCHC14, MTF1, FAIM2, HMGA2, TRIQK, FSTL1, FZD3, KDM7A, MAPK1, VPS53, LPP, TFCP2L1, CHTF8, SPRY3

Link: http://www.targetscan.org/cgi-bin/targetscan/vert_70/targetscan.cgi?mirg=hsa-miR-890
